# EZH2 (enhancer of zeste 2 polycomb repressive complex 2 subunit) (part 5 of 9)

Organism: Homo sapiens
Source: GTRD 20.06
Method: at least one ChIP-seq meta-cluster of the factor in the promoter, -1000 to +100 bp from the transcription start site

Bound genes, continued:
IGBP1P5, LHX6, DRC11, KCNMB2, AFG2B, PTGIR, KMO, PPM1K, TRPM3, SAMD4B, MRGBP, ARRB2, MTND5P4, PRR27, ENSG00000280014, AC009975.2, UBQLN1, ENSG00000279097, AC091493.1, AZIN1, ZNF514, LTF, ENSG00000225931, LOC124900246, DNPH1,
ENSG00000234685, AC108134.3, MIR4287, ENSG00000248511, RMST, FAM117A, ENSG00000175170, MIR378A, MCAT, POLL, DRP2, DUX4L18, GOT1, TXNL4A, ENSG00000236508, ENSG00000237990, ELF2, DLL4, GNAS-AS1, PROCR, FERMT3, RPL31P18, RAPH1, SDR9C7, LINC02661,
ZNF483, ENSG00000242209, ENSG00000243501, ENSG00000215110, SHISAL2A, DUSP3, MIR6821, ENSG00000274396, UNC5C, TBC1D23, GSPT1, LONRF2P1, RELL1, ENSG00000282988, ALG10B, LINC00892, RNA5SP144, SYNGR3, ENSG00000259115, CERKL, NIBAN3, REV3L, APEH, CSPP1, AC093802.2,
PAK2, GAS5, RPS2P16, ENSG00000226810, LRRC17, HMGA1, FBXO11, EIF4ENIF1, SMIM14, SLC18A3, ATP5F1D, CBFA2T2, PPP1R12A-AS1, CASP2, TAL1, SMARCA5, IFNA2, RNA5SP139, FAM87A, LOC101929227, TRAJ7, ACR, GDPD5, ENSG00000273782, TNNI2,
RN7SL604P, ENSG00000198277, TBC1D9, AC011410.1, FTH1P2, AC022447.7, TNKS2, ENSG00000256030, ALOX5, GRAMD1C, MTUS1-DT, YIF1A, ENSG00000234644, AL645608.8, FLT1P1, AMANZI, LMLN, ENSG00000276048, AC106872.9, AC008268.1, CXXC5-AS1, AL392089.1, ENSG00000279656, ELOC, AL391704.2,
ENSG00000235997, LOC124900224, AC020551.1, DIAPH2, TRIM60P14, NGF, AL512604.3, SMAGP, MPG, SNHG7, MAN2A2, VWC2, RAB10, CDK12, ENSG00000228015, SGSM1, HILPDA, LOC124900455, ENSG00000229862, LINC02622, AP001547.1, NFE2L1-DT, MPV17L2, LINC01527, ENSG00000247317,
PRNP, MEIS2, DUOX2, ENSG00000233712, ADD1, ENSG00000265170, LRR1, NTRK1, P2RX1, KRT39, AC022874.1, B3GALT1-AS1, APRG1, RAB3B, LRIG1, CD82, ENSG00000225402, OR10AA1P, PWWP3A, REPIN1, ENSG00000232185, AC135048.3, BMP2K, ARHGDIG, CFAP73,
AC008937.3, SLC6A18, MAPRE2, AC134312.3, LOC101929408, ENSG00000257681, AC007823.1, CALCA, GARS1, SPMIP6, FASTK, ADO, GOLGA8M, TOGARAM2, ABCA13, GSTO2, LOC107986337, TNFSF4, TMEM71, SALL1, DPYSL4, COLQ, PIP4K2C, H2AC6, ENSG00000235128,
OR2I1, TMEM92, ABHD17B, FURIN, ENSG00000225880, SLC7A14, ENSG00000235910, TARBP1, MIR3919, KCP, MPZL1, ZNF200, RASGRP1, PRKG1-AS1, IGKV2D-40, ACTR2, ENSG00000279422, KIF23, CLSTN1, MAPKAPK3, RFTN1, AC090164.3, RPL23AP79, DUT, SLC49A3,
PRSS23, ENSG00000246889, ZBTB41, ZNF335, ENSG00000235497, OAZ3, ZNF621, LINC01699, LAMC3, IGHVII-30-21, ZMYND11, RNU7-88P, BX640514.1, RNU6-760P, ENSG00000273249, PARD3, RARRES1, NPC1L1, NAIF1, KPNB1-DT, ENSG00000232032, ACKR2, AP001157.1, HOXC12, SUMF2,
ENSG00000279223, ENSG00000238166, ZFY, TMEM138, CEP164, VSX1, MTND4LP26, ZNHIT2, TBX21, METTL14-DT, GSE1, ENSG00000256637, ACE, GGACT, CHD3, STARD4, IGHV3-54, CCM2L, RNF115, GRM6, KCNK4, LDLRAD3, RMND5B, RFX4, RN7SKP260,
DKC1, TPD52L1, ENSG00000277468, C7orf57, ZNF503-AS1, FAM220A, ANKRD29, SMAD2, ARLNC1, PARPBP, SMIM10L2B, GPR157, TXNDC16, IPO9, NTMT2, ZNHIT1, PLOD2, MTND1P15, KPNB1, DENND6A, MIR4754, CLDN9, HOXA9, MIR4664, SLC22A8,
ZCCHC14, OR6U2P, ZBED5, FRRS1, LINC00301, IGHD5-24, NEUROG1, ENSG00000277755, CD55, OSBPL5, CEP57, GRID2IP, ENSG00000248750, HOXB3, MSANTD3, OR8B5P, BATF2, AC025165.5, TNN, TCF12, ENSG00000225864, ENSG00000255977, S100A15A, GCSAM, SORL1,
CD83, ENSG00000259288, LARP1B, EDN3, ENSG00000120341, MAT2A, RNU1-30P, LINC00901, NT5C3AP1, FGF16, ENSG00000223457, ENSG00000279130, ENSG00000237127, ZNF385C, ENSG00000224727, CCDC184, SYTL3, HNRNPUL1, AC097658.2, TM4SF19-AS1, CLVS1, SRRM1, CYP27C1, PRMT9, MTARC1,
CD6, AC112693.1, LINC02981, SLC8A3, CERS1, OR51C4P, CYP4F8, LYZL6, ZFP36L1, CES4A, CIRBP, E2F6, GLS, LALBA, ENSG00000272657, RNU6-1067P, TXNDC12, AC024270.2, LINC00336, ENSG00000223495, EIF1B, ENSG00000239445, KCNAB3, MKI67, SMKR1,
BDNF, ENSG00000237940, FADS1, XCR1, LOC124902013, LHX1-DT, AGL, COG4, AL357793.2, PLK1, ZBTB8A, P3H4, GLYATL1B, RASL10A, VAX1, AC000403.1, AC128709.1, ENSG00000258754, TNFRSF12A, LOC107985020, CHRNB2, RAD18, TBX15, RPL37P11, CLTCL1,
MMP2, LOC102723305, AL451007.2, SLC35B1, HSPA7, ENSG00000272057, CASQ2, ZBTB7C, MRGPRG, SDCBP2-AS1, ENSG00000277288, ENSG00000267532, RPLP0P5, RPS2P21, PKIA, HDGFL3, AC099542.1, LINC01872, LINC01252, AC093833.1, RPSAP46, CCDC69, TPD52, ENSG00000249965, RRP1B,
THSD4, RGS22, IL4I1, ENSG00000257129, ENSG00000283408, AP000915.2, FLACC1, B4GALNT3, LGI3, LOC101928965, ENSG00000237947, PARP16, SPDYA, AC012150.1, SENP2, ALG11, AC103702.1, ZAN, ENSG00000232104, RAB4A-AS1, ENSG00000184414, RNF24, AFDN, AL357568.2, C22orf42,
DNAAF2, NEGR1, ENSG00000251195, ENSG00000265794, FXYD6-FXYD2, ARL15, SORBS3, AL449043.1, MIR184, CACNG2, COMMD5P1, SFXN2, DGKB, ENSG00000249846, AL512310.9, SLC16A6, PKD2L1, GRIK2, MEX3A, TENT5C, LIMS1, RAET1E-AS1, LOC102724087, NUP98, ENSG00000282033,
MRPS23, OBP2B, KC877982.1, ASPDH, LRRC37A6P, PAX4, LOC101927690, CD276, MTCH2, ENSG00000236936, EEF1A1P34, OPA1, ENSG00000259725, MTCO2P16, ENSG00000272384, MPO, ATP2B1-AS1, LINC01852, AVP, RN7SL417P, RNF157, PDZD4, SOFU1, FAM53A, PIN1,
ENSG00000243085, ACTN2, AC022447.5, MS4A8, ENSG00000227425, ZHX3, AC116667.1, KIF26B-AS1, CSNK1G2, MICB, AC020922.3, LRP2, GUSBP11, YY1AP1, CATIP, PPM1E, AC115522.1, TNFSF18, FBXO44, HSPD1P14, EMBP1, NBEAP4, ALAS1, LOC124902727, ENSG00000226432,
ENSG00000238324, ENSG00000237637, GMNC, STAB1, TRIM3, EIF4G1, ENSG00000259515, AL357314.1, UBE2V2, TFAP2B, AC004801.3, RASAL3, PLK5, PSMB10, ENSG00000266899, TTLL4, ENSG00000162840, ADAP2, LCORL, LOC389602, IL6ST, POLR1B, BRINP3-DT, ENSG00000232855, ZNF124,
RPL23AP78, PLXNB1, OCM2, KMT5B, MEIOB, NKAPL, MT1F, ENSG00000282949, WIF1, KRTAP5-2, TANK, HSP90AB1, ENSG00000250114, IRX4, NQO2, PATE1, PGM3, TOMM7, LINC02862, MIR4734, CHRND, OR10X1, HSD3BP2, LINC01726, CGB5,
MIR3650, LINC02458, ITGB2-AS1, GINS3, AL158151.3, ENSG00000248687, TEX36, IGLC4, MRGPRE, ENSG00000237945, PAK3, TPBG, AC025178.1, TBC1D12, ZBTB5, MTCH2P4, RP9P, GJD3, ENSG00000262097, NUP54, PPP1R1C, TTLL12, PRSS21, PCDHB12, ABHD12B,
MTLN, LINGO4, DTX3, ENSG00000237831, TEX14BP, ENSG00000172014, VAMP8, MTHFD1LP1, BCAP31, EIF5AL1, ENSG00000258764, SNORA4, SLC9D1, MIR3186, HIGD1A, CCDC91, R3HDML-AS1, PLEKHG4, NKD2, IL11, CCT3, RAB25, TRBV11-2, AC068134.2, CAMSAP3,
EPM2A-DT, AIG1, ABCA5, ENSG00000215094, GIMAP8, LINC01611, ENSG00000259717, NPY2R, ENSG00000215440, IRAG1-AS1, CEMIP2, HNRNPUL2-BSCL2, ENSG00000234060, SDC4, GYG2, AQP3, NRK, TRAF2, ADGRL1, ENSG00000255166, RNU6-803P, CCR5, SH3BP5, ENSG00000236514, LPIN3,
AC138207.4, MTCO1P9, MTND5P19, NAXEP1, CLEC3B, L3MBTL1, BACH1-IT1, RCAN2, KCNJ2-AS1, AC104777.1, PLEKHA8P1, UBE2U, AKT3-IT1, LINC02167, CR559946.2, ENSG00000259404, KLHL12, GRTP1-AS1, SNAI3, AC124301.1, FRAT1, FRG2KP, AL121757.2, ENSG00000272822, DBT,
ADI1, SALRNA2, LINC00670, MIR4451, LETM1, LOC100420800, LINC01497, ENSG00000267280, EVI5, AL353803.4, FLJ40194, AC013472.2, ENSG00000264324, EFS, RNA5SP183, YWHAE, RNU6-1307P, DCLK3, TENM2, LRRC8C-DT, CYP26B1, MSC-AS1, AC013727.1, NAP1L1P3, RYR1,
ENSG00000248456, ITGA7, FOXN3, NAB1P1, GALE, ENSG00000279161, RPL17P29, KCNN1, ENSG00000279637, HEATR1, ENSG00000250629, MTND1P25, TMEM101, VILL, SGSH, ENSG00000251174, ENSG00000242561, ABHD16A, LRP2BP, CYREN, ALPL, ENSG00000249071, RNA5SP118, FLG-AS1, DNAJC8,
CYP20A1, TMEFF2, VPS41, FAM90A5, NAAA, MIR3912, RMI1, AC008652.1, AP5S1, MPHOSPH10P1, AC008738.1, RNU6-477P, AC068620.2, AC104758.4, ENSG00000241975, SLC16A12-AS1, WASF5P, SENP1, ASPHD1, ENSG00000262539, ADGRG3, RPS2P46, RN7SL632P, ENSG00000226819, NFIL3,
AC010913.1, SCCPDH, ENSG00000280367, GNAS, C2orf42, KLHL34, AC107029.2, C6orf118, SNCG, AC078880.4, EVA1A, ADSL, EEF2K, LL22NC03-13G6.2, MICA, MTND3P16, CENPP, GPC5, IGKV1-9, HISLA, ENSG00000259136, GTF2A1-AS1, SHC1, PPP2R2C, ENSG00000248578,
GPR132, OR7E8P, ANKRD60, USP46-DT, HSPH1, LINC01885, KLF15, AC068726.1, ENSG00000280004, LINC02644, PDE7B-AS1, ENSG00000203307, GRM3, MAPKAPK5-AS1, AL390066.1, KIRREL3, LYL1, CLPSL1, AL132822.1, HAGH, PKNOX1, FOXF1, ISY1, TLN1, MIR4527HG,
TBC1D19, LINC00960, ENSG00000271115, RPS3AP16, FAM13B, CCL22, HRCT1, ENSG00000228161, RNU6-629P, ENSG00000231231, POU3F1, ENSG00000270607, CRAMP1, SPRR2B, LOC124900528, CHI3L2, MGAM, ENSG00000223812, UNC93B8, BBC3, CSGALNACT1, AC092953.2, MXRA8, PRKD3-DT, LOC124900197,
OR7E100P, RDH10, LOC105372165, LOC100420027, ENSG00000279388, PPP1R26-AS1, IGLV1-44, PTPN12, PLPPR3, LINC02803, ENSG00000241754, GAREM2, ENSG00000229167, BMP5, RPL23AP82, SNX19, LRGUK, PABPC4, SLC17A9, ENSG00000240429, ENSG00000279926, KRT7, SNHG33, CAB39, AP007216.2,
ENSG00000275372, UBL4B, ASTN1, AL096828.1, GNS, RETREG1, ZKSCAN2-DT, RAP2A, BAD, MIR5689HG, EYA4, GPR101, EN2, FZR1, AC087292.1, LINC01736, LYSMD2, UTP11, UPP1, AC209154.1, PMPCA, MED8, TTC9B, WASHC5, LIPM,
NEUROD4, ENSG00000232115, LINC03021, VASH2, MIR4434, TSKU, RN7SL466P, ENSG00000231072, ZNF660, MMS19, ABHD10, HBD, RNF216, TAF5LP1, PLEKHA4, MIR3150A, MYBPC1, KCNK17, RGSL1, ENSG00000232925, AC009041.3, DNAJC22, GLIS1, AP003025.1, ENSG00000248840,
AC006450.2, MTND1P20, ETS1, ENSG00000213110, TNFAIP6, NEUROG2, MYL6B-AS1, KLK2, ENSG00000224447, NCAN, ENSG00000255730, ADGRD1, MAPK6-DT, KCNAB2, LINC00690, TRPC6, SERTM1, ENSG00000180389, ZFAND2B, AC080013.5, ENSG00000278939, HES5, EIF5, ADAT2, SATB2-AS1,
LINC01572, ZMAT2, ZNF132, KCNK3, SLC66A1, DDX10, CDC42BPA, CCNYL1, ENSG00000230603, NMT1, NUCB2, TRMT61B, LINC00463, RDH8, GRAMD4P8, SLC16A2, LOC124907748, PSMC2P1, ENSG00000211676, RASD2, SYT14, RWDD1, SPEF2, ENSG00000230756, HLA-G,
MUC7, EIF4BP3, AC024028.1, GPR161, IGFBPL1, SNX16, FREM2, PRUNE1, AKR7A2, EIF3I, EAF1, EBI3, LINC01778, C9orf50, AC104564.3, MAP3K4, ROPN1, RPSAP31, CST6, CRIPT, ENSG00000253512, CA3, ENSG00000283299, RNVU1-34, SEPTIN6,
NID1, IL6ST-DT, RGS11, COA6-AS1, EPB41L5, MIR4635, ENSG00000233225, ZNF525, IL36A, NXN, SP3, BYSL, AC107884.2, MTND1P27, VSTM4, TTC9-DT, EVPLL, SETD9, SCARB2, LINC01018, CARMIL1, ENSG00000255727, ENSG00000159216, PRR35, TDP1,
MIR6891, TRARG1, SEC14L3, PMFBP1, RNU6-787P, CYB5R1, ENSG00000251458, ZNF561-AS1, AC022182.1, MIR5191, FAM151B-DT, CHIT1, ATM, HMGN2P22, LOC124907890, CHAD, RPL36P8, ZNF577, UBE2E1, ENSG00000217404, NSMAF, DIMT1P1, CEACAM1, PLEKHO1, ENSG00000259235,
ATP6V0A1, ENSG00000227790, KRT18P31, GTSF1, LINC01585, ITLN2, LINC02257, B4GALT1-AS1, AC099542.2, ENSG00000176998, DEFB119, ELN, CHCHD10, VPS8, OR10R3P, ENSG00000250622, RNU6-625P, MOB3A, NHLRC4, DAGLB, ANP32E, KLHL21, TRAJ56, AC125613.1, ENSG00000229595,
OLA1P2, ENSG00000276362, RN7SL76P, ENSG00000267144, ADAMTS14, ENSG00000197182, C2orf72, LAMA1, MTOR, FASTKD2, ARMC2, TTLL10-AS1, EPS15, NECTIN2P1, UQCRHL, SH3BGRL2, SELENBP1, CENPF, ENSG00000259929, MGLL, ENSG00000259522, GLP1R, SLC43A2, KRT74, ANKH,
OR6E1P, TMEM94, CTRB2, MIR4795, KLHL32, KCNIP1-OT1, C6orf47, AC104170.2, AC026471.3, LOC100130357, SLC4A2, CDC42EP2, ENSG00000273908, PTENP1-AS, PRAME, MUC4, LOC402279, SUSD5, ENSG00000267228, RPL31, B3GNT3, ACTR3-AS1, ARL6IP4, SMARCAL1, MTMR11,
ENSG00000250938, AHSG, NARF-AS2, LY6H, LINC00184, NOG, ANO2, SCPEP1, ENSG00000260411, JAK3, USP34, ENSG00000204791, MIR4435-2HG, AC092925.1, ADAMTS1, NRBP2, ENSG00000254554, ENSG00000228791, THBS3-AS1, ENSG00000224027, TESMIN, ENSG00000268997, AC011700.1, ENSG00000279275, FCRL1,
AC005592.1, AC005538.1, RNA5SP446, AC142472.1, RPS4XP2, SERPINA10, SLC41A1, PCDH8, KCNK4-CATSPERZ, FOXN2, ENSG00000228835, FANCB, AL161757.5, AL445248.1, AC006974.1, FAM53B, CACNA1B, ENSG00000203647, STATH, CMAHP, HSD17B11, ENSG00000271335, SPARC, C2CD4A, LINC00536,
DEPDC1B, ENSG00000283332, ACOXL, RNA5SP390, RPS15A, PPARA, FRMD4B, SH3BGRL3, SHANK2, GIPC2, ENSG00000229652, TUB, RNASEH1P1, IGHMBP2, HNRNPM, SSBP2, FLT4, RASSF7, TMC7, LINC02944, ENSG00000224830, ZNF891, EIF4E, CSF1R, EIF4E3,
KLHL4, RN7SK, AP001063.1, BRINP2, LINC02611, AC130456.4, AC005609.5, LINC01559, AC009743.1, YIPF3, CTSC, RER1, HSF4, IGKV2-30, ENSG00000279883, SCRT2, MOAP1, XPO7, HMGN5, ATP2C2, RNU6-282P, RNU6ATAC14P, GALNT2, AMZ2, GPR142,
SLC2A6, ENSG00000232791, PLEK2, LINC00698, PABPC1, ZNF407-AS1, RN7SL468P, AC026991.1, IMMP2L, MED10, ENSG00000266984, STPG2, RAB1A, ENSG00000244031, AC025580.3, CD101-AS1, HOXB-AS3, ZNF8, ENSG00000254192, AC009135.1, RNVU1-21, SEZ6, CCDC149, OGFOD1, ARAP2-AS1,
SPATA17, KIAA1549L, MRPS27, RASGRP3, NSMCE1-DT, GRPEL1, ALOX12P2, ENSG00000235297, MIR3667HG, ENSG00000231334, ENSG00000236790, ENSG00000270711, FKBP11, ENSG00000218180, ENSG00000234595, LOC105375614, C3, ACAP2, LOC100420569, CNN3, RBM20, BTG3, TMEM143, RNU6-440P, FTH1,
GON4L, PPEF2, DOCK9, MTCO1P18, CIMIP2C, ZNF367, RN7SL361P, FOSL2, RNU1-83P, RNA5SP23, RPL35A, OGT, ENSG00000233708, ENSG00000276958, ENSG00000251439, MT-TF, MTND4LP16, ENSG00000151611, ENSG00000249525, RORB, AL034546.1, TNFRSF18, DNAJC10, TNFRSF14, KIF13B,
MPDU1-AS1, RPS3, TRBV7-6, ENSG00000232265, GPR135, HSD52, CCDC27, TDRG1, ENSG00000257985, WDR75, VPS50, GPR25, CPSF7, CDC14C, RN7SL832P, RBBP8NL, ENO2, LMO1, AC027031.1, MCCC1, MIA3, TSPAN33, GCLC, ENSG00000274500, PATE2,
RNU6-480P, ZNF606-AS1, ENSG00000258101, SDK2-AS1, MCM3AP-AS1, KCNK12, GRM7, KLRD1, RAB31, WASF3, ENSG00000255401, DGKA, ENSG00000275772, KRTDAP, TEX47, RGS7BP, RUSF1, PTPRS, TMEM63B, DGCR5-1, MIR4300HG, AC000067.1, AC106789.1, AKR1B10, SLC17A6,
VPS13A-AS1, NOTCH4, LINC00473, PLOD3, NRIP3-DT, BMX, ANKS1B, RNU2-20P, ENSG00000243674, ENSG00000249996, H3P31, AC119427.1, LINC00161, CSN1S1, MUSTN1, ERC2, BCL7C, SHISA5, ACOT9, MIR595, ENSG00000253615, LOC101927414, LOC284798, COPA, MT-TM,
FAM3B, AC119800.1, RNU6-1047P, PDX1, LIPT2, RPL37P10, OGFRL1, EHMT1, NFKB1, ABCC11, RNA5SP247, EHD4, ENSG00000235491, HNRNPH1, AL583722.1, TMEM123, RAB40B, LINC02366, AC068987.3, OCIAD1, RNU6-271P, ENSG00000211829, PTPRD-DT, PDIA5, LOC392787,
PCNAP4, ENSG00000231210, GCLM, CES2, ENSG00000280544, SIPA1L3, SCUBE1, KANSL1, AL034548.1, ARF1, ELL3, ADAM28, ENSG00000259943, NSMCE1, PRCP, ENSG00000260729, FOXI1, MIR191, RHOA, AC132872.2, IGDCC4, ENSG00000280406, AC008869.1, DENND4C, BX539320.1,
AC006449.1, MNT, ENSG00000257433, GPR162, P2RX2, ENSG00000213904, IFITM4P, FGF4, ENPP2, MT-ND5, HAGHL, TTF2, EXOC1L, ENSG00000176510, ENSG00000229127, TPPP3, AL136298.1, AL592431.1, LINC02433, ENSG00000248426, UBASH3B, MIR4317, ENSG00000225755, LRRC37A15P, LINC02454,
ACSM5, CDH5, ENSG00000267371, LOC124900476, PLAC8, ENSG00000248281, CNBD2, DNAH6, ENSG00000242365, DOCK7-DT, AC040914.1, ENSG00000279698, B3GNT2, AC024132.1, TOMM40L, OR7E35P, MIS18BP1, ENSG00000181135, SLC38A11, CR786580.1, KCNH2, RLN1, KRTAP10-10, KCNMB3, IGHV3-19,
LRRN4CL, ENSG00000103472, ZNF790, MTND1P19, ZBED8L, TPTEP1, FGF14-AS2, ENSG00000280222, ENSG00000260742, STX6, TPRG1L, LTN1, ENSG00000228643, LINC01044, BNC1, RNU6-1309P, LIN9, AC091965.1, ENSG00000279061, AC007687.1, AC106864.1, KANK1, ENSG00000271200, LINC00972, ISG20,
TMEM243, LOC105369165, VPS9D1, SNORA70F, ZBTB20-AS5, ENSG00000234721, MAJIN, ENSG00000279198, HSD17B4, HMX3, AC055717.2, NFIC, BAG4, MIR3135B, ENSG00000182965, RIPK3, ADAM19, ENSG00000277782, FLAD1, BTBD3, GAD2, TUBB3, CLNS1A, LINC00552, LOC100422526,
CAVIN2, RIMKLB, PPP1R3G, LINC02076, AC008050.1, VWCE, MDGA1, AIF1L, TAF1C, TEKT4P3, AC083841.2, SLC19A1, PITPNM3, MEAK7, RN7SL460P, MYMK, ENSG00000235449, ECHS1, PTPA, TRAJ54, RTN1, NMNAT2, ENSG00000235129, AL356130.1, SMIM24,
ENSG00000277867, ANXA5, SLC10A4, LINC02777, SHMT2, ENSG00000230104, BMERB1, AL499627.1, NBPF21P, PUF60, ENSG00000235537, ENSG00000227682, ITFG2, MEGF6, LOC124900435, ENSG00000213159, AC009054.2, DDN, MFGE8, CDK5RAP2, ENSG00000277994, TSPAN14, AC096669.1, ARHGAP24, TIMM29,
ENSG00000236636, MTND4LP13, DDX59, MBL1P, TAFA2, ENSG00000267102, HIBCH, NRG3, NR1I3, AC009522.1, SNORA78, DPYSL2, ENSG00000258592, ENSG00000251604, TMEM47, TECRL, ENSG00000232788, DNAH3, ENSG00000263503, ALKBH3-AS1, TMCO1, DNAAF4, ENSG00000250762, ENSG00000227179, ADCY6,
RNU6-813P, LOC101929269, LDLRAP1, GPLD1, ENSG00000224547, ENSG00000253552, PDGFD, RPL31P29, MCC, AC010105.1, TGFBR1, CLDN7, PRSS47P, SLC45A1, AC055716.3, ENSG00000279048, NETO2, RNA5SP110, TMEM174, ABTB1, HMGCS1P1, ENSG00000241383, RNU6-190P, AC073578.2, ENSG00000240869,
NAPSA, DGAT2L7P, CST11, ENSG00000240535, OR5H3P, CNTNAP3, TMEM191A, VGLL3, ENSG00000244358, TAFA1, TGFBI, AL138831.2, ENSG00000238755, ENSG00000261717, CEP295, HHLA2, ENSG00000276991, CNTFR-AS1, AL023881.1, H4C8, IFRD1, PIGF, ENSG00000230910, PLA2G2A, EXOC1,
AC104393.1, GNA13, AJAP1, PECR, CYBRD1, ENSG00000227468, SDCCAG8, ZNF497, REG4, ENSG00000264589, BTBD3-AS1, GSS, LINC02043, ENSG00000254310, CLINT1, ENSG00000279850, CROCCP3, ENSG00000276431, ENSG00000230993, ENSG00000235084, ENSG00000235058, C8A, AC018761.3, AC112721.2, MIR4279,
RN7SKP175, ENSG00000216324, B4GALNT4, RNU7-116P, CHRM3-AS1, LINC01221, POLR2L, RN7SKP171, LINC02872, AJ003147.1, TNFRSF10B, SYNE2, AC016751.1, SMIM45, ENSG00000229647, ENSG00000226767, PLEKHD1, PLD4, RNU1-39P, AC124016.2, RFPL4AP1, CXCR4, AL355483.1, ENSG00000279142, ENSG00000205822,
MIR616, ABL2, LUC7L2, C12orf42, AC106875.2, CCDC191, AC099753.1, ENSG00000251196, AC079610.1, ENSG00000281527, ENSG00000213594, CTNNA1, RNU6-474P, AL354794.1, SOST, ZNF10, ENSG00000236796, RN7SL397P, FBRSL1, ENSG00000228037, FAM114A1, KLHDC7B, RPL7AP83, PCDHB9, ADARB1,
AL137802.2, AC245427.1, MAP2K5, METTL24, AC090774.2, HERC5, PLA2G4C, ENSG00000244321, B4GAT1-DT, TRAJ52, TMEM202, SLC6A17-AS1, ACER2, GFER, RNU6-1285P, AKAP3, WNT7B, RN7SL127P, RRN3P1, ADGRL3, CAST, PRSS1, CADM2, ADAMTS9-AS1, TMEM26-AS1,
ID4, S100A8, UMOD, METTL18, MAP7-AS1, LRRC40, LINC02582, ENSG00000273269, UGT1A5, ALOX12B, TDRKH-AS1, TMEM234, TRAJ4, LOC101928401, ABCB1, CNTN6, CCNE2, ENSG00000211674, RNU6-1281P, RNU6-70P, AC011603.3, ZNF584, AP001615.1, GJA5, HCN4,
TOMM22P6, AC015712.1, LINC02915, LOC100420880, TGFA, ENSG00000242953, ENSG00000263212, KANSL3, RN7SL143P, RN7SL174P, SNRK, ID2, LSM2P1, AL355490.2, C1orf116, RNA5SP294, TREM1, LOC101929460, SGPP2, NINL, KMT5C, MTCO2P7, TLE6, TRAV30, EFHC1,
CD163L1, ENSG00000235282, ENSG00000244571, SH3PXD2A, MIR378D2HG, RAB23, ENSG00000255267, ADCY8, CD302, GRID2, NEUROG3, ENSG00000243167, HSPD1P5, ENSG00000279491, CDH2, LOC105370103, XKR6, OSBPL10-AS1, ENSG00000225727, RPS13P1, PABPC4L, MIR4462, EPN2, TRAJ37, REN,
RNF10, OR2K2, MIR3667, USP42, RBPJL, HNRNPK, CLDN14, MIR6811, ANXA2, AP000911.1, AC079447.1, MIR3065, LINC01322, ISM2, OOSP2, AC008945.1, AC013549.3, AP002856.1, AC074212.1, RAD1, MMP15, METTL23, ABCF3, ITGA10, AC114776.1,
MAP1B, TRDJ1, GPX1, M1AP, BPIFA4P, ENSG00000229388, GRIP1, SATB1, ENSG00000234020, TMCC3, CDCA4P3, CPNE6, AL365181.4, CCDC57, ENSG00000253320, CER1, WDR38, ENSG00000283518, ZDHHC11, TERLR1, BCKDHA, LOC124900792, SNORA7B, PRLHR, ENSG00000267292,
ENSG00000241991, ENSG00000254607, RBBP4, RPL21P69, HYI, SNORD13, CD9, ZNF212, TRMT10C, PPP3CC, L3MBTL4, CLYBL, LINC01484, CYTH2, C7orf78, RN7SKP244, ENSG00000260498, KCNMB1, FMNL3, NLGN1, SMPD4P1, ELFN2, ENSG00000196096, HEY1, LINC01589,
FAM99B, PYCARD, SSX3, NT5DC1, COL6A5, ADRB1, AC008738.3, AKAP7, ENSG00000247324, UNC13D, GLRX5, AL139384.2, ENSG00000240477, LOC105376805, LOC124900444, TRBV20-1, AQP1, AP003774.1, AGAP1, LINC00538, ENSG00000274800, CEP164P1, TRBV23OR9-2, TMEM35B, MIR302C,
ESRG, ZNF571, ENSG00000265126, ARL4A, UBA2, GPR62, ENSG00000283270, LOC124905166, GCH1, RWDD3, LRATD1, PLS1, XNDC1N, AL161645.1, AC002472.1, ENSG00000260624, CA1, LOC124900203, ENSG00000255973, GATA2, ENSG00000254348, CBX2, GOT1-DT, UBD, AL161638.2,
KRT86, PPM1D, TRBJ2-2, ENSG00000250529, CD8A, MYCBPAP, AC011483.1, CCNE1, AP001180.4, TYSND1, MIR4684, SLC9A2, CPA5, AC016722.3, AL136115.1, AC110285.6, MXRA5, MIR4530, PFKFB3-AS1, OR2G2, ENSG00000277466, NPM1P23, AOX2P, DNAJC3, IQCC,
RN7SL788P, SPRED3, ENSG00000241738, GLE1, CNTFR, ENSG00000228956, ENSG00000250348, NUP210L, ITGB8, NFATC4, LINC02753, HTR3B, RNF217, RN7SL499P, SLC16A12, ENSG00000213956, ENSG00000183022, ACP5, AC093152.1, MYO3B, TLX1, ENSG00000250654, SLC52A2, UBAP2, OR1L1,
AL390866.1, MAP3K19, LETMD1, DOK1, ZNF302, TMEM245, MAGED1, ENSG00000262772, LINC01780, AL137076.1, NAB2, ADAMTS9-AS2, ENSG00000233871, FOXD4, AL358613.2, SLC38A2-AS1, LLGL1, MNX1, ENSG00000225746, AL137856.1, AC026347.1, ENSG00000235351, AF106564.1, ENSG00000283143, SLC35A5,
DACT3-AS1, AC079313.2, ENSG00000237987, LOXL1, RPL21P43, AL049569.1, CYRIB, MIR4324, RPS2, LOC101928335, PC, MIR6720, RBM7, SOCS2, MRPL35, ENSG00000249406, ZNF711, AC097358.2, ARHGAP32, ENSG00000259433, SLC47A1P1, ENSG00000225205, JUND, CHRNA4, ENSG00000254183,
KCNQ3, AL009050.1, RN7SL713P, NENF, MIR4710, BIVM, AL390728.6, RPL23P4, OR14I1, TRMT11, ENSG00000279067, ENSG00000228360, GRSF1, GZMK, AC006111.1, MIR4251, AP3M2, PKP4-AS1, LOC124900184, PDE1B, AP003071.3, PLRG1, DACT3, ENSG00000254134, SEM1,
HAND2-AS1, IP6K3, LY6S-AS1, ATOSBP1, SNRPA1, ENSG00000234997, HMG20A, SLC39A10, DLC1, NIPAL4, AP000547.3, MBD5, ARHGEF6, ST6GALNAC4, ENSG00000223398, AC087623.3, ENSG00000254887, HSPD1P7, MROH5, MC1R, MIR3128, RRS1-DT, LINC03017, AC007786.2, ENY2,
TCF20, NOL3, IFITM3, ATG13, MTSS2, LINC02179, CLIP1, ALKAL2, LOC112268270, ANKS6, AC137936.1, LINC02026, PABPC1L2B-AS1, OR14A2, KIF12, AMIGO1, MT-ATP6, CTSF, ENSG00000227227, AC106900.1, AC108448.1, LOC124903670, TRIM15, ENSG00000223951, SRP9,
EIF6, LINC01348, OR10J6P, BEGAIN, BICDL1, MTMR14, TRIM69, RDUR, NTRAS, PLAAT5, CCR4, SLC34A3, GABRA2, ARNT2, ENSG00000279539, ENSG00000262810, RPS10P4, ENSG00000266373, SH2D3A, ENSG00000280003, HOXD9, ITGAM, IRAG1, ENSG00000203441, ENSG00000249367,
GRM8, KMT2C, BX072579.1, KY, SYTL4, MIR4529, NRXN1, KCNMB4, PSCA, ENTREP1, ENSG00000236431, AL035078.2, HYLS1, TLCD4-RWDD3, HMGCS2, EPHX1, MICALL2, ENSG00000223704, ENSG00000242791, CGB7, COQ6, AL137802.1, DHRS3, SIX3, DDX42,
CHST15, INO80D, ZP2, ASIC4, HOXB1, SOCS7, SIRT6, ENSG00000249141, PNRC2, KRT87P, KIAA0319, SEC22A, BCDIN3D, PCIF1, LINC01831, AC068205.1, ENSG00000256083, AC025262.1, AREG, RPL7AP6, RPL17P44, CCAR1, PPP3R1, KIAA1614-AS1, ANKRD46,
MIR3161, ENSG00000271040, UPK3A, TAX1BP1, LOC124902045, ENSG00000283686, ENSG00000259815, RPUSD3, PDYN-AS1, RNU5B-1, RNU6-923P, PIWIL4-AS1, NDUFS4, ENSG00000258507, DNAJC21, POLR3G, KIF3A, VPS16, TMIE, ZNF148, ZNF354A, OSCP1, NDUFC2, KIAA0232, LAMC1,
PIERCE1, ENSG00000273217, ENSG00000231569, AC012065.3, TBR1, TPI1P2, RNA5SP177, AC021594.2, BST1, STC2, C1QA, HOXD1, SALL4P1, UBALD1, MTCO3P35, ENSG00000249002, ENSG00000277705, MUCL3, LINC01782, RPL5P11, TMEM132A, SNORD48, LOC102724551, ENSG00000261719, ENSG00000279311,
CPT1A, SEPTIN3, RSL24D1, AC010731.2, ENSG00000261863, LMNTD2, MIR199B, DAP, ZNF236, TFPT, CHD7, LINC02010, TM4SF1-AS1, OR5AC1, MCHR2, ENSG00000249316, MLXIP, OSCAR, PIP5KL1, AP002439.1, HLF, LOC124902568, ENSG00000254760, RNU4ATAC7P, TRBV6-4,
RCN2, RNU6-257P, PHOX2A, POU2AF2, RN7SL442P, PMP22, LINC00687, SMUG1, KCTD19, N4BP2L1, NDST4, ANKRD18B, FLJ12825, CYP4B1, AL359317.1, CCDC183, RUFY1, ECEL1P2, DHX9, TSPEAR-AS1, ENSG00000176124, ENSG00000259286, AC008443.4, CHML, ASRGL1,
LINC02281, PLXND1, ENSG00000262879, CCDC80, CABP2, PCDHA14, IMMT, PADI2, ENKUR, MALRD1-AS1, CAPN5, NBPF1, NKX2-1, RPS7P6, AC244100.2, ADGRD2, AC091588.1, GFPT2, UBAP1, RNU11-3P, ENSG00000216621, DERL3, ENSG00000219993, ENSG00000264116, RNU1-76P,
ENSG00000262855, FBXO2, MS4A10, AC118755.2, BECN2, AC022596.1, LINC02029, AL096828.2, ZNF775, ENSG00000226878, ASXL1, LINC00460, LINC02168, TRAPPC12, LOC100533848, TBCC, STAMBP, FAM133A, ENSG00000215156, AUTS2, NPR1, MIR4798, NALF1, ZNF613, ESPN,
BLTP1, SLITRK3, KLHL13, LY6G5C, ENSG00000227440, NIPAL1, LNC-LBCS, LMAN2L, LOC105378242, AC025048.1, BCR, ENSG00000237629, NCBP2L, AC023481.1, ENSG00000254670, MALAT1, JMJD7, ZSWIM1, CALHM5, DTNA, IL1RAP, HTR1E, AC135178.2, ENSG00000198211, FLNB-AS1,
ESYT3, LOC105369515, PPP3CA, CRH, LINC00472, SNAPC5, ENSG00000232480, AP000769.2, IGSF10, THRB, SATB2, ENSG00000251253, F3, DNAAF4-CCPG1, AL078581.4, ELF4, ENSG00000255139, PGAM1P1, FENDRR, SCAF11, DAPK2, CCDC83, PLEKHH3, SH3BP2, LOC100289568,
ENSG00000230083, ENSG00000279306, R3HDM2, ENSG00000256248, ARRDC1, TMEM272, ENSG00000264145, ENSG00000276538, RAB6C-AS1, ENSG00000224063, CD200R1L, ANKRD33B, SMIM10L1, ALB, MSL2, JMJD1C, XBP1, ICA1L, ENSG00000248539, TMEM163, CFAP68, ACTN3, RNU6-1327P, UBTD2, PIP5K1B,
AC005696.1, MT-TR, KCTD10, LINC01164, ENSG00000279638, RN7SKP157, LOC100130018, MCTP2, AC027243.1, ZPLD1, TMEM253, ENSG00000277290, MIR7159, SERPING1, AC064871.2, AC135012.1, SLC15A1, SYNGAP1, AACS, ENSG00000248727, RPL7AP36, MTMR1, AC009108.3, S100A11, MRPL53,
AL450992.1, RNU6-1313P, RESP18, MSH2, SP2, ENSG00000230256, CLEC11A, ENSG00000274199, TMA7B, AC016737.2, GABRG1, ENSG00000279073, AL133247.1, DEFA8P, GFRA3, ENSG00000228121, ENSG00000223503, CHAT, LRTM2, SLC25A14, IPO4, CDC37, ENSG00000280904, SPART, LINC01954,
SOX13, RNF180, ENSG00000239696, THBS3, ENSG00000214204, ENSG00000279630, ANKRD63, LINC01558, AL390719.2, AC138904.3, IGDCC3, ENSG00000267604, ANO4, SERTAD1, LINC00971, GATA6-AS1, KIF17, SMCO1, IGKV1D-17, ENSG00000267570, DECR2, AC122683.1, NCKAP1, ENSG00000282975, SNORD115-37,
ENSG00000258741, C8B, ENSG00000239395, HERC6, ENSG00000242178, SRF, POLDIP3, AC139887.1, MTND2P8, IGFL3, AP001437.1, MPZL3, ENSG00000227925, SLC7A4, CXCR6, EBF4, NFE2L2, CFAP97D2, ENSG00000239873, SEPTIN5, PCGF1, H2BC2P, LOC105377543, OVOS2P, ECHDC3,
LOC101060000, PSMB7, ENSG00000255027, PEX11B, MYRIP, C1S, C16orf82, USP3-AS1, AC007378.1, RARRES2P6, ENSG00000253455, BHLHE22-AS1, CLEC2A, CLPSL2, AC097065.2, TUBB8P11, CDK6-AS1, RAMP1, AGK-DT, DMTF1, RNF182, CYP4F44P, CCT7, NPHP4, RNU6-582P,
SEMA6C, AC079340.1, THAP3, PTPRD, LOC124904535, TCEAL3, ENSG00000235035, CIMAP1D, INGX, ENSG00000228837, C2orf15, BMS1, MIR5688, ENSG00000272896, GPSM2, HIPK2, ENSG00000223880, TMPRSS11BNL, RPSAP24, RNA5SP136, RNF216P1, RNASEH1P2, GLI4, AC127029.2, LOC105374796,
BSPH1, PSMA7, KIAA0319L, AC007950.2, ENSG00000233033, TBX5, AC091179.1, TAF13, RF02164, ERN2, LINC02691, ENSG00000280152, TMEM63C, OTUD3, HAO2-IT1, ENSG00000250432, ADH7, LINC01126, ENSG00000229542, TRIM36, RAB6C, AC084211.1, ENSG00000272692, RAB20, OR5H5P,
LINC00685, TM7SF3, CALN1, CCDC171, KIRREL1, ENSG00000234775, LOC124900299, ATP2B3, ENSG00000227262, GJD4-AS1, ENSG00000249539, NKX3-2, SMARCC2, MYOD1, LRRC58, E2F8, SNTG2-AS1, CARD19, HOPX, DGKH, ROBO4, CENPB, CZIB, OR6C74, TGFBR3,
ENSG00000158747, HLA-H, SMIM35, WDR33, SNORA17A, MACROH2A2, MIR4690, HSF5, NEK10, HILPDA-AS1, NOBOX, ENSG00000224486, RNU6-143P, ARHGAP27P1-BPTFP1-KPNA2P3, TNNC2, EPDR1, CCL2, ZNF287, CASR, CDH6, MIR2117HG, REPS1, ENSG00000253364, RARS1, ENSG00000280298
